Organism: Xenopus laevis
Source: Alliance of Genome Resources disease annotations
Evidence codes: IEA electronic annotation

Associated genes (1):
- thsd1.L (thrombospondin type 1 domain containing 1 L homeolog): implicated via orthology, IEA based on THSD1 (Hsa)

Disease: intracranial berry aneurysm 12
An intracranial berry aneurysm that is characterized by rupture of an intracranial aneurysm, an outpouching or sac-like widening of a cerebral artery, leads to a subarachnoid hemorrhage, a sudden-onset disease that can lead to severe disability and death and that has material basis in heterozygous mutation in the THSD1 gene on chromosome 13q14.
Identifier: DOID:0080975
Synonyms: ANIB12
Parent terms: is a intracranial berry aneurysm
